EKVX
Homo sapiens, Harmonizome dataset CCLE Cell Line Gene CNV Profiles

Non-small cell lung adenocarcinoma cell line. (BRENDA Tissue and Enzyme Source Ontology, BTO_0004077)

Set type: cell line
Association: gene-cell line associations by copy number variation of gene across cell lines
Measurement: copy number variation by microarray

High copy number (619):
RAB39A, CUL5, NPAT, C11orf65, ATM, ACAT1, POGLUT3, MIR5583-2, MIR5583-1, DDX10, EXPH5, C11orf87, CARD18, SLN, LOC643923, ELMOD1, ALKBH8, BEND5, MIR4318, CASP1, CARD16, CASP5, CARD17P, EIF2B3, MIR924HG,
MIR5584, TMEM53, KIF2C, SNORD38A, RPS8, SNORD38B, BEST4, SNORD46, SNORD55, PLK3, BTBD19, DYNLT4, PTCH2, ARMH1, SLC35F2, MIR4300, GUCY1A2, GRIA4, STK25, ANO7, SEPTIN2, HDLBP, FARP2, ITGA9, CBY3,
DMAP1, KLF17, ERI3, RNF220, UPRT, NBPF9, DTYMK, ATG4B, THAP4, CCDC24, B4GALT2, ATP6V0B, IPO13, DPH2, ARTN, C1orf210, BOK, PPCS, SLC6A9, HYI, PTPRF, ING5, TMEM125, SLC2A1-DT, C1orf50,
SVBP, ZNF691, P3H1, YBX1, CLDN19, ERMAP, LOC100129924, CCDC30, PPIH, MIR708, MIR5579, TRPC6, MIR3920, AGBL4, MED8, SZT2, ZMYND12, DDI1, CFAP57, IZUMO1R, HEPHL1, SMCO4, KDM4A-AS1, KDM4A, MED17,
CFAP144, EBNA1BP2, ATG12, CDO1, ELOVL1, CDC20, ST3GAL3, CNTN5, CWC15, KDM4D, KDM4E, SLC2A1, ANGPTL5, MTNR1B, RIMKLA, GPX7, SHISAL2A, MIR4693, ACTR3, PGR, GPR83, ANKRD49, MRE11, PIWIL4, C11orf97,
FUT4, AMOTL1, SNORA8, SNORD5, SNORD6, SCARNA9, TAF1D, SNORA18, BKGD, CEP295, MIR1304, SNORA1, SNORA25, SNORA32, SNORA40, VSTM5, COA7, ZYG11B, WTAPP1, MMP12, MMP3, MMP10, MMP1, MMP13, DEUP1,
MPL, TIE1, CC2D1B, PRPF38A, ORC1, CEP126, RNF11, C1orf185, OSBPL9, FOXJ3, GUCA2A, GUCA2B, DMRTA2, EPS15, SLC36A4, FAT3, D2HGDH, ZYG11A, CDKN2C, PDGFD, AP3S1, MMP8, TENM4, MIR761, ZFYVE9,
TUT4, CASP4, TXNDC12, BTF3L4, KTI12, RAB3B, NRDC, TTC39A, SULT2B1, ECHDC2, PODN, SLC1A7, SKINT1L, NARS2, SLC5A9, MMP7, MMP27, MMP20, CFAP300, YAP1, CASP12, DMRTB1, SLC25A3P1, PANX1, EDN2,
HIVEP3, CPT2, CZIB, MAGOH, ELAVL4, SCP2, BIRC3, BIRC2, TMEM123, MIR4422, THRB-AS1, CWF19L2, MIR4792, LOC100507564, NDC1, TTC4, THRB, MIR5095, LOC100507634, USP24, CYB5R5, MRPL37, CDCP2, MIR4781, TMEM59,
LDLRAD1, FAF1, LRP8, DIO1, IFT25, YIPF1, UNC93B1, MROH7, MROH7-TTC4, NEK10, LINC00693, TCEANC2, BSND, MIR4426, TMEM61, PCSK9, USP35, PARS2, KC6, GLIS1, CNOT10, TMPPE, CCR4, SUSD5, CRTAP,
GLB1, TRIM71, GAB2, DCUN1D5, LOC643733, KMT5B, C11orf24, HJV, SSBP3, DYNC2H1, SLC4A7, EOMES, TCIRG1, NDUFS8, MIR4691, ALDH3B1, GPD1L, LRRC3B, DDAH1, RRAGC, MYCBP, KCTD21, KCTD14, NDUFC2, NDUFC2-KCTD14,
ALG8, THRSP, INTS4, TTC22, PDZK1, TGFBR2, FAM151A, AZI2, NUDT17, GNRHR2, RBM8A, CMC1, POLR3C, TXNIP, ACOT11, MIR30E, MIR30C1, CMTM6, CMTM8, CMTM7, DYNC1LI1, PEX11B, PIAS3, ANKRD35, CHKA,
LRP5, USP22, GJA9-MYCBP, GJA9, CCDC144NL, CD160, GPHRA, MACF1, ANKRD34A, POLR3GL, LIX1L, NFYC-AS1, SCMH1, SLFNL1-AS1, CTPS1, SLFNL1, NDUFS5, AKIRIN1, RARB, ITGA10, DHCR24, SS18, OXSM, NGLY1, MIR4442,
TOP2B, ZCWPW2, PSMA8, LINC00692, BANF1, EIF1AD, CATSPER1, CST6, TPGS2, NOL4, LOC729950, AQP4-AS1, RIMS3, KCNQ4, CITED4, RHBDL2, BOK-AS1, TAF4B, SIRT6, CREB3L3, NFYC, LCE2C, LCE2B, LCE2D, LCE3A,
LCE2A, KPLCE, LCE4A, GAREM1, AQP4, CHST9, NUTM2A-AS1, PPP6R3, TOP3B, RBMS3, GAL3ST3, SF3B2, ANKRD24, C18ORF21, SPRR4, SPRR1A, KPRP, LCE1F, INO80C, WBP11P1, MEP1B, FHOD3, RNF115, ZNF684, MIR3975,
ASXL3, HRH4, CELF4, ZNF397, ZSCAN30, ZNF271P, ZNF24, ZNF396, SPRR2C, SPRR2G, LELP1, LORICRIN, PRR9, KIAA1328, SLC39A6, ELP2, MIR302F, PCAT18, SMCP, LCE6A, SPRR2F, SPRR3, SPRR1B, LCE1C, SPRR2D,
SPRR2A, SPRR2B, EBI3, MOCOS, MIR187, PPM1F, PPIEL, SNORA55, PABPC4, IVL, SHE, UBE2Q1, RNF138, DTNA, ZNF521, RAB1B, KLC2, GALNT1, CD248, IMPACT, GAL, S100A7P3, S100A7A, RNF125, LCE1B,
LCE1A, PGLYRP3, PGLYRP4, KCTD1, CDH2, SPRR2E, MAPRE2, BMP8A, TDRD10, EXO5, RIN1, B3GNT1, BRMS1, SLC29A2, CNIH2, YIF1A, TMEM151A, PACS1, MIR320C2, S100A7, TESMIN, S100A9, TRAPPC8, SLC25A52, TTR,
DSG2, LOC100652770, B4GALT6, KLHL14, CABYR, DSC1, CIMAP2, TMIGD2, SHD, FSD1, SLC39A1, CREB3L4, JTB, CRTC2, RPS27, DENND4B, RAB13, YJU2, IL6R, GATAD2B, SLC27A3, NPR1, ILF2, SNAPIN, S100A8,
COPS4, PLAC8, DSG1, ZFP69, SMAP2, ZFP69B, UBAP2L, LTAP1, HAX1, DPP9-AS1, S100A6, DPP9, AQP10, ATP8B2, DSC2, COQ2, HPSE, MIR4490, GPAT3, MIR7-3HG, MIR7-3, MPND, FEM1A, STAP2, S100A16,
S100A14, S100A1, S100A13, OSBPL1A, TPM3, CFAP141, MIR190B, TRIM64B, CHTOP, HEYL, HPCAL4, NT5C1A, INTS3, MAPK1, NPAS4, MRPL11, SH3GL1, DSG3, THAP9-AS1, SEC31A, LIN54, S100A5, S100A4, S100A3, S100A2,
SCD5, MIR575, LINC00575, DSC3, DSG4, UBTFL1, MRPS18C, HELQ, ABRAXAS1, S100A12, THAP9, ENOPH1, HNRNPDL, HNRNPD, TMEM150C, ZMPSTE24, TMCO2, UBXN6, MIR4746, CHAF1A, LILRB3, LCE5A, CRCT1, LCE3E, LCE3D,
ZDHHC24, CCDC87, NAALAD2, CHORDC1, NKX6-1, OXCT2, ACTN3, CTSF, NUP210L, CCDC178, PPIE, DMP1, DSPP, RBM4B, CRNN, COL9A2, RLF, PPT1, RBM4, RBM14, CCS, RBM14-RBM4, HDGFL2, CPT1A, BBS1,
BMP8B, CDS1, MIR5705, PLIN4, PELI3, ADAM3A, C4orf36, MIR4451, SPTBN2, LILRA6, RPRD1A, ERLEC1, CHAC2, IBSP, TRIT1, FLG, FLG2, CAP1, HSD17B13, LOC100506746, WDFY3-AS2, DPP3, B3GNT6, OMP, CAPN5,
GPR75-ASB3, ASB3, GDPD4, LRG1, MFSD2A, MYCL, SPARCL1, HSD17B11, NUDT9, SELENOS, SNRPA1, LOC100507472, MYO7A, ALDH1A3, WDFY3, KLHL8, PLIN5, LRFN4, RCE1

Low copy number (149):
- RAB31 (RAB31, member RAS oncogene family)
- FOXQ1 (forkhead box Q1)
- ANGPT2 (angiopoietin 2)
- FOXC1 (forkhead box C1)
- FOXF2 (forkhead box F2)
- CBLB (Cbl proto-oncogene B)
- KCNV1 (potassium voltage-gated channel modifier subfamily V member 1)
- LOC100130331 (POTE ankyrin domain family, member F pseudogene)
- ZP4 (zona pellucida glycoprotein 4)
- GMDS (GDP-mannose 4,6-dehydratase)
- LRRC7 (leucine rich repeat containing 7)
- EIF3H (eukaryotic translation initiation factor 3 subunit H)
- LINC00536 (long independently transcribed non-coding RNA 536)
- MIR2053 (microRNA 2053)
- LOC285768
- KIR2DL4 (killer cell immunoglobulin like receptor, two Ig domains and long cytoplasmic tail 4)
- MCPH1 (microcephalin 1)
- RPEL1 (ribulose-5-phosphate-3-epimerase like 1)
- KIR3DL1 (killer cell immunoglobulin like receptor, three Ig domains and long cytoplasmic tail 1)
- SAMD12 (sterile alpha motif domain containing 12)
- TAFA4 (TAFA chemokine like family member 4)
- ALLC (allantoicase)
- DLC1 (DLC1 Rho GTPase activating protein)
- TRPS1 (transcriptional repressor GATA binding 1)
- ACADSB (acyl-CoA dehydrogenase short/branched chain)
- PPM1L (protein phosphatase, Mg2+/Mn2+ dependent 1L)
- SOX17 (SRY-box transcription factor 17)
- TCEA1 (transcription elongation factor A1)
- ALG1L2 (ALG1 chitobiosyldiphosphodolichol beta-mannosyltransferase like 2)
- LYPLA1 (lysophospholipase 1)
- MRPL15 (mitochondrial ribosomal protein L15)
- MOS (MOS proto-oncogene, serine/threonine kinase)
- SNORD54 (small nucleolar RNA, C/D box 54)
- RPS20 (ribosomal protein S20)
- SBF1P1 (SET binding factor 1 pseudogene 1)
- RP1 (RP1 axonemal microtubule associated)
- ATP6V1H (ATPase H+ transporting V1 subunit H)
- LOC100631378
- CHCHD7 (coiled-coil-helix-coiled-coil-helix domain containing 7)
- SDR16C5 (short chain dehydrogenase/reductase family 16C member 5)
- PLAG1 (PLAG1 zinc finger)
- LINC00968 (long independently transcribed non-coding RNA 968)
- TMEM68 (transmembrane protein 68)
- TGS1 (trimethylguanosine synthase 1)
- CYP7A1 (cytochrome P450 family 7 subfamily A member 1)
- LOC286177 (uncharacterized LOC286177)
- LINC00588 (long independently transcribed non-coding RNA 588)
- UBXN2B (UBX domain protein 2B)
- BPNT2 (3'(2'), 5'-bisphosphate nucleotidase 2)
- PENK (proenkephalin)
- SDCBP (syndecan binding protein)
- GGH (gamma-glutamyl hydrolase)
- YTHDF3 (YTH N6-methyladenosine RNA binding protein F3)
- TTPA (alpha tocopherol transfer protein)
- RGS20 (regulator of G protein signaling 20)
- NKAIN3 (sodium/potassium transporting ATPase interacting 3)
- NSMAF (neutral sphingomyelinase activation associated factor)
- LOC100507651
- MARCHF8 (membrane associated ring-CH-type finger 8)
- TOX (thymocyte selection associated high mobility group box)
- PRKCI (protein kinase C iota)
- SEC62 (SEC62 preprotein translocation factor)
- LRRC34 (leucine rich repeat containing 34)
- SAMD7 (sterile alpha motif domain containing 7)
- LOC100128164
- TEC (tec protein tyrosine kinase)
- ACTRT3 (actin related protein T3)
- MYNN (myoneurin)
- MIR578 (microRNA 578)
- GK3 (glycerol kinase 3)
- MSMO1 (methylsterol monooxygenase 1)
- CSMD3 (CUB and Sushi multiple domains 3)
- FAM218A (family with sequence similarity 218 member A)
- MIR4470 (microRNA 4470)
- ASPH (aspartate beta-hydroxylase)
- ZFR2 (zinc finger RNA binding protein 2)
- TRIM61 (tripartite motif containing 61)
- GPR160 (G protein-coupled receptor 160)
- LRRC31 (leucine rich repeat containing 31)
- TERC (telomerase RNA component)
- KLHL2 (kelch like family member 2)
- GMEB2 (glucocorticoid modulatory element binding protein 2)
- TRIM60 (tripartite motif containing 60)
- APELA (apelin receptor early endogenous ligand)
- CLDN11 (claudin 11)
- CA8 (carbonic anhydrase 8 (inactive))
- RAB2A (RAB2A, member RAS oncogene family)
- PHC3 (polyhomeotic homolog 3)
- SKIL (SKI like proto-oncogene)
- LRRIQ4 (leucine rich repeats and IQ motif containing 4)
- LYN (LYN proto-oncogene, Src family tyrosine kinase)
- TMEM192 (transmembrane protein 192)
- LOC100130298 (hCG1816373-like)
- SLC7A14 (solute carrier family 7 member 14)
- PEMT (phosphatidylethanolamine N-methyltransferase)
- CPE (carboxypeptidase E)
- XKR4 (XK related 4)
- CHRNA1 (cholinergic receptor nicotinic alpha 1 subunit)
- WIPF1 (WAS/WASL interacting protein family member 1)
- RNF7 (ring finger protein 7)
- RASA2 (RAS p21 protein activator 2)
- GRK7 (G protein-coupled receptor kinase 7)
- MIR569 (microRNA 569)
- SLC2A2 (solute carrier family 2 member 2)
- EIF5A2 (eukaryotic translation initiation factor 5A2)
- ANKRD36 (ankyrin repeat domain 36)
- ATF2 (activating transcription factor 2)
- MIR933 (microRNA 933)
- ATP5MC3 (ATP synthase membrane subunit c locus 3)
- CHN1 (chimerin 1)
- RPL22L1 (ribosomal protein L22 like 1)
- PXYLP1 (2-phosphoxylose phosphatase 1)
- ATP1B3 (ATPase Na+/K+ transporting subunit beta 3)
- FAM110B (family with sequence similarity 110 member B)
- GHSR (growth hormone secretagogue receptor)
- TMEM212 (transmembrane protein 212)
- ECT2 (epithelial cell transforming 2)
- XRN1 (5'-3' exoribonuclease 1)
- ATR (ATR checkpoint kinase)
- SOX14 (SRY-box transcription factor 14)
- CLDN18 (claudin 18)
- CHD7 (chromodomain helicase DNA binding protein 7)
- RAP2B (RAP2B, member of RAS oncogene family)
- DBR1 (debranching RNA lariats 1)
- A4GNT (alpha-1,4-N-acetylglucosaminyltransferase)
- MIR551B (microRNA 551b)
- NCEH1 (neutral cholesterol ester hydrolase 1)
- TNFSF10 (TNF superfamily member 10)
- TRIM42 (tripartite motif containing 42)
- PRR23B (proline rich 23B)
- FOXL2NB (FOXL2 neighbor)
- FOXL2 (forkhead box L2)
- PRR23A (proline rich 23A)
- ARL14 (ARF like GTPase 14)
- LOC100507537
- DHX36 (DEAH-box helicase 36)
- SSR3 (signal sequence receptor subunit 3)
- TIPARP-AS1 (TIPARP antisense RNA 1)
- TIPARP (TCDD inducible poly(ADP-ribose) polymerase)
- PA2G4P4 (proliferation-associated 2G4 pseudogene 4)
- LINC00881 (long independently transcribed non-coding RNA 881)
- SLC33A1 (solute carrier family 33 member 1)
- PLCH1 (phospholipase C eta 1)
- SPSB4 (splA/ryanodine receptor domain and SOCS box containing 4)
- PISRT1 (PISRT1 lncRNA)
- LINC02877 (long independently transcribed non-coding RNA 2877)
- MRAS (muscle RAS oncogene homolog)
- ESYT3 (extended synaptotagmin 3)
- SLC25A36 (solute carrier family 25 member 36)
